Disease: hemolytic anemia due to adenylate kinase deficiency
Species: Homo sapiens
Database: GenCC gene-disease validity submissions
Identifier: MONDO:0012967

Genes (1):
- AK1 (adenylate kinase 1): moderate (autosomal recessive, Ambry Genetics); strong (autosomal recessive, Labcorp Genetics (formerly Invitae)) PMID:7947281 PMID:9432020; supportive (autosomal recessive, Orphanet) PMID:9432020 PMID:10233365; strong (autosomal recessive, PanelApp Australia) PMID:2542324 PMID:9432020
